SMPDL3B (Homo sapiens): relations recorded in curated interaction databases

SMPDL3B interacts with AGK (BioGRID) [PMID 28712724]; AHCY (IntAct) [PMID 28877994]; CAV1 (IntAct) [PMID 31217420]; CBFB (BioGRID) [PMID 33961781]; CCDC8 (BioGRID) [PMID 24711643]; CCNL2 (BioGRID) [PMID 26186194]; CEP15 (BioGRID) [PMID 33961781]; CERS2 (BioGRID) [PMID 33961781]; CSRP3 (BioGRID) [PMID 33961781]; CST6 (BioGRID) [PMID 33961781]; CTTN (IntAct) [PMID 28877994]; CYP2S1 (IntAct/BioGRID) [PMID 28514442]; ESR2 (BioGRID) [PMID 29509190]; FARSB (BioGRID) [PMID 35831314]; FHIP1B (IntAct) [PMID 34882091]; FHIP2A (IntAct) [PMID 34882091]; HASPIN (IntAct/BioGRID) [PMID 32707033]; HFE (BioGRID) [PMID 33961781]; HNRNPL (BioGRID) [PMID 28611215]; HOXB5 (BioGRID) [PMID 26186194]; IFIH1 (BioGRID) [PMID 35831314]; INSR (IntAct) [PMID 31217420]; L1TD1 (IntAct) [PMID 25702638]; LEAP2 (BioGRID) [PMID 33961781]; MED21 (IntAct/BioGRID) [PMID 28514442].
SMPDL3B interacts with NAPA (IntAct) [PMID 28877994]; NAPG (IntAct) [PMID 28877994]; NDUFS5 (BioGRID) [PMID 33961781]; OGT (BioGRID) [PMID 32994395]; PAN2 (BioGRID) [PMID 23398456]; PHGDH (IntAct) [PMID 28877994]; PINK1 (BioGRID) [PMID 31300519]; PLEKHA7 (IntAct) [PMID 28877994]; PRKD1 (IntAct/BioGRID) [PMID 31980649]; PSMC5 (BioGRID) [PMID 35271311]; RNF138 (BioGRID) [PMID 27684187]; RPN1 (IntAct) [PMID 28877994]; RPRD1B (IntAct) [PMID 28877994]; RPSA (IntAct) [PMID 28877994]; RRBP1 (IntAct) [PMID 28877994]; RSPRY1 (IntAct) [PMID 28877994]; SAFB (IntAct) [PMID 28877994]; SDC4 (IntAct) [PMID 28877994]; SDHA (BioGRID) [PMID 33961781]; SEC13 (IntAct) [PMID 28877994]; SEC23A (IntAct) [PMID 28877994]; SEC23B (IntAct) [PMID 28877994]; SEC24C (IntAct) [PMID 28877994]; SEH1L (IntAct) [PMID 28877994]; SEMA7A (IntAct) [PMID 28877994].
SMPDL3B interacts with SEPHS1 (IntAct) [PMID 28877994]; SEPTIN2 (IntAct) [PMID 28877994]; SEPTIN7 (IntAct) [PMID 28877994]; SERPINH1 (IntAct) [PMID 28877994]; SET (IntAct) [PMID 28877994]; SETD1A (IntAct) [PMID 28877994]; SF1 (IntAct) [PMID 28877994]; SFPQ (IntAct) [PMID 28877994]; SGF29 (IntAct) [PMID 28877994]; SGTA (IntAct) [PMID 28877994]; SH3GL1 (IntAct) [PMID 28877994]; SH3KBP1 (IntAct) [PMID 28877994]; SHKBP1 (IntAct) [PMID 28877994]; SIDT2 (BioGRID) [PMID 33961781]; SIPA1L3 (IntAct) [PMID 28877994]; SLBP (IntAct) [PMID 28877994]; SMAD2 (BioGRID) [PMID 33961781]; SMN1 (IntAct) [PMID 28877994]; SMN2 (IntAct) [PMID 28877994]; SMTN (IntAct) [PMID 28877994]; SNRNP70 (IntAct) [PMID 28877994]; SNW1 (IntAct) [PMID 28877994]; SNX9 (IntAct) [PMID 28877994]; SORBS1 (IntAct) [PMID 28877994]; SORBS2 (IntAct) [PMID 28877994].
SMPDL3B interacts with SPINT1 (IntAct) [PMID 28877994]; SPTAN1 (IntAct) [PMID 28877994]; SPTBN1 (IntAct) [PMID 28877994]; SQSTM1 (IntAct) [PMID 28877994]; SRC (IntAct) [PMID 28877994]; SRRM2 (IntAct) [PMID 28877994]; SRRT (IntAct) [PMID 28877994]; SSR1 (IntAct) [PMID 28877994]; STOML2 (IntAct) [PMID 28877994]; STON2 (IntAct) [PMID 28877994]; TMEM185A (BioGRID) [PMID 26186194]; TRIM31 (BioGRID) [PMID 34650049]; TUBD1 (BioGRID) [PMID 33961781]; YIPF3 (BioGRID) [PMID 33961781]; ZDHHC23 (BioGRID) [PMID 33961781]; ZDHHC5 (IntAct) [PMID 31402609]; ZPBP2 (BioGRID) [PMID 33961781].